Phenotype: abnormal superior colliculus morphology
Species: Mus musculus
Database: Mouse Genome Informatics, Mammalian Phenotype annotations of single-gene genotypes
Description: any structural anomaly of the paired superior eminence of the mesencephalic tectum that is involved in auditory processing
Identifier: MP:0000904
Synonyms: abnormal anterior quadrigeminal body morphology; abnormal corpora quadrigeminum posterius anterius morphology
Parent terms: is a abnormal corpora quadrigemina morphology
Child terms with annotated genes: increased superior colliculus size (5); decreased superior colliculus size (6)

Genes whose perturbation gives this phenotype (14):
- Pou4f2 (POU domain, class 4, transcription factor 2): Pou4f2<tm1Rsd>/Pou4f2<tm1Rsd> PMID:8637595
- Cd247 (CD247 antigen): Cd247<tm1Lov>/Cd247<tm1Lov> PMID:11118151
- Ireb2 (iron responsive element binding protein 2): Ireb2<tm1.1Eal>/Ireb2<tm1.1Eal> PMID:24896637
- Ap3b1 (adaptor-related protein complex 3, beta 1 subunit): Ap3b1<pe>/Ap3b1<pe> PMID:7310489
- Vac14 (Vac14 homolog (S. cerevisiae)): Vac14<Gt(RRP155)Byg>/Vac14<Gt(RRP155)Byg> PMID:17956977
- Tal2 (T cell acute lymphocytic leukemia 2): Tal2<tm1Thr>/Tal2<tm1Thr> PMID:11071772
- Pomgnt1 (protein O-linked mannose beta 1,2-N-acetylglucosaminyltransferase): Pomgnt1<tm1.1Cfg>/Pomgnt1<tm1.1Cfg> PMID:26306834
- Strbp (spermatid perinuclear RNA binding protein): Strbp<Gt(pGT1.8geo)8Pgr>/Strbp<Gt(pGT1.8geo)8Pgr> PMID:11336498
- Gli3 (GLI-Kruppel family member GLI3): Gli3<Xt>/Gli3<Xt> PMID:18480159; Gli3<tm1.1Alj>/Gli3<tm1.1Alj> PMID:18480159; Gli3<tm1.1Alj>/Gli3<Xt> PMID:18480159
- Tenm2 (teneurin transmembrane protein 2): Tenm2<tm1Cal>/Tenm2<tm1Cal> PMID:23884953
- Chrnb2 (cholinergic receptor nicotinic beta 2 subunit): Chrnb2<tm1Jpc>/Chrnb2<tm1Jpc> PMID:11344259
- Fkrp (fukutin related protein): Fkrp<tm1Scbr>/? PMID:26306834
- Lmx1b (LIM homeobox transcription factor 1 beta): Lmx1b<tm1Rjo>/Lmx1b<tm1Rjo> PMID:17166916
- Ngfr (nerve growth factor receptor (TNFR superfamily, member 16)): Ngfr<tm1Jae>/Ngfr<tm1Jae> PMID:18786358

Further genes annotated to more specific terms (7):
Suz12 Pdzd8 En1 Dyrk1a Magee2 Otx1 Kcnq2
